Organism: Homo sapiens
Source: miEAA, miRWalk GO mature

microRNAs (51):
- hsa-miR-152-3p
- hsa-miR-155-5p
- hsa-miR-193b-3p
- hsa-miR-106b-5p
- hsa-miR-1226-3p
- hsa-miR-23b-3p
- hsa-miR-98-5p
- hsa-miR-10a-5p
- hsa-miR-877-5p
- hsa-miR-320a-3p
- hsa-let-7b-5p
- hsa-miR-186-5p
- hsa-miR-26b-5p
- hsa-miR-324-5p
- hsa-miR-22-3p
- hsa-miR-23a-3p
- hsa-miR-421
- hsa-miR-346
- hsa-miR-877-3p
- hsa-miR-335-5p
- hsa-miR-215-5p
- hsa-miR-340-5p
- hsa-miR-1229-3p
- hsa-miR-455-5p
- hsa-miR-25-3p
- hsa-miR-31-3p
- hsa-miR-370-3p
- hsa-miR-1-3p
- hsa-miR-221-3p
- hsa-miR-766-3p
- hsa-miR-331-3p
- hsa-miR-92a-3p
- hsa-miR-192-5p
- hsa-miR-21-5p
- hsa-miR-484
- hsa-miR-20a-5p
- hsa-miR-197-3p
- hsa-miR-33a-5p
- hsa-miR-34a-5p
- hsa-miR-99a-5p
- hsa-miR-27a-3p
- hsa-miR-16-5p
- hsa-miR-375-3p
- hsa-miR-196a-5p
- hsa-miR-124-3p
- hsa-miR-378a-3p
- hsa-miR-489-3p
- hsa-miR-615-3p
- hsa-miR-15b-5p
- hsa-miR-128-3p
- hsa-miR-151a-3p

microRNA set: GO0006635 fatty acid beta oxidation
